Gene list: Mixed Tumor, Mullerian
Species: Homo sapiens
Database: Harmonizome dataset DisGeNET Gene-Disease Associations
Link: https://www.disgenet.org/browser/0/1/0/C0206627
Set type: disease
Association: gene-disease associations curated from genetic association studies
Measurement: genetic association by data aggregation from genome-wide association and other genetic association studies

Genes (12):
ZEB1 ELAPOR1 S100A4 PIK3CA MUC16 CDKN2A KRAS RASSF1 PROM1 AKT1 TP53 MDM2
